GO term: positive regulation of synaptic plasticity
Species: Macaca mulatta
Database: Gene Ontology annotations
Description: A process that increases synaptic plasticity, the ability of synapses to change as circumstances require. They may alter function, such as increasing or decreasing their sensitivity, or they may increase or decrease in actual numbers.
Identifier: GO:0031915
Synonyms: up regulation of synaptic plasticity; up-regulation of synaptic plasticity; upregulation of synaptic plasticity
Parent terms: is a regulation of synaptic plasticity
Aspect: biological process
Evidence codes: IEA electronic annotation

Genes annotated directly: involved in, IEA (4):
- ANAPC2 (anaphase promoting complex subunit 2)
- NEUROD2 (neuronal differentiation 2)
- EPHB2 (EPH receptor B2)
- CDC20 (cell division cycle 20)
